Organism: Homo sapiens
Source: GenCC gene-disease validity submissions

Genes (1):
- FSHB (follicle stimulating hormone subunit beta): moderate (autosomal recessive, Ambry Genetics); strong (autosomal recessive, Labcorp Genetics (formerly Invitae)) PMID:250876 PMID:8220432; supportive (autosomal recessive, Orphanet) PMID:15705395; strong (autosomal recessive, PanelApp Australia) PMID:8220432 PMID:9271483

Disease: hypogonadotropic hypogonadism 24 without anosmia
Identifier: MONDO:0009239
